MADCAM1 (Homo sapiens): relations recorded in MSigDB transcription factor motif sets

MADCAM1 has its expression controlled by EBF2; REL; RELA.